SMARCD2
Homo sapiens, Enrichr library BioPlex 2017

Set type: proteins that physically interact with the named protein or belong to its complex
Resource: http://bioplex.hms.harvard.edu/

Genes (12):
DPF2, BCL7C, DPF3, BCL7A, TEX13A, NUP50, RELB, SMARCE1, SMARCD1, QPRT, SMARCC2, SS18
